Curated Gene Ontology annotations of one organism
Evidence codes: ISS sequence or structural similarity

RNA-templated viral transcription (biological process, GO:0039696)
- N (Nucleoprotein): involved in, ISS
- L (RNA-directed RNA polymerase L): involved in, ISS

negative stranded viral RNA replication (biological process, GO:0039689)
- N: involved in, ISS
- L: involved in, ISS

Organism: Mammarenavirus piritalense
